Organism: Homo sapiens
Source: miEAA, NPInter mature

microRNAs (53):
hsa-miR-101-3p hsa-miR-103a-2-5p hsa-miR-106a-3p hsa-miR-107 hsa-miR-10a-3p hsa-miR-10b-3p hsa-miR-1179 hsa-miR-135a-3p hsa-miR-135a-5p hsa-miR-135b-3p hsa-miR-138-2-3p hsa-miR-139-3p hsa-miR-142-3p hsa-miR-144-3p hsa-miR-16-1-3p hsa-miR-16-2-3p hsa-miR-1914-3p hsa-miR-195-3p hsa-miR-200a-3p hsa-miR-200b-3p hsa-miR-200c-3p hsa-miR-21-3p hsa-miR-224-3p hsa-miR-27a-3p hsa-miR-27b-3p
hsa-miR-3065-3p hsa-miR-3120-3p hsa-miR-3201 hsa-miR-335-3p hsa-miR-338-3p hsa-miR-33a-3p hsa-miR-383-5p hsa-miR-409-3p hsa-miR-410-3p hsa-miR-4278 hsa-miR-4289 hsa-miR-4291 hsa-miR-4310 hsa-miR-4329 hsa-miR-491-3p hsa-miR-493-3p hsa-miR-498-5p hsa-miR-504-5p hsa-miR-508-3p hsa-miR-513a-3p hsa-miR-542-3p hsa-miR-548l hsa-miR-550a-3p hsa-miR-582-3p hsa-miR-590-3p
hsa-miR-600 hsa-miR-616-3p hsa-miR-630

microRNA set: GATA3
